Gene list: DOK6
Species: Homo sapiens
Database: Harmonizome dataset Pathway Commons Protein-Protein Interactions
Description: docking protein 6. DOK6 is a member of the DOK (see DOK1; MIM 602919) family of intracellular adaptors that play a role in the RET (MIM 164761) signaling cascade (Crowder et al., 2004 [PubMed 15286081]).[supplied by OMIM, Mar 2008] (NCBI Entrez Gene Database, 220164)
Link: http://www.ncbi.nlm.nih.gov/gene/220164
Set type: interacting protein
Association: protein-protein associations from low-throughput or high-throughput protein-protein interaction data
Measurement: association by data aggregation

Genes (141):
- PWP1 (PWP1 homolog, endonuclein)
- VPS41 (VPS41 subunit of HOPS complex)
- EXOSC10 (exosome component 10)
- RPL7 (ribosomal protein L7)
- MYH14 (myosin heavy chain 14)
- RBM14 (RNA binding motif protein 14)
- DDX50 (DExD-box helicase 50)
- UBA52 (ubiquitin A-52 residue ribosomal protein fusion product 1)
- ESR1 (estrogen receptor 1)
- EPS15L1 (epidermal growth factor receptor pathway substrate 15 like 1)
- RPS9 (ribosomal protein S9)
- MYO1D (myosin ID)
- LIMA1 (LIM domain and actin binding 1)
- VMAC (vimentin type intermediate filament associated coiled-coil protein)
- KANK2 (KN motif and ankyrin repeat domains 2)
- CSE1L (chromosome segregation 1 like)
- RPS25 (ribosomal protein S25)
- MLLT1 (MLLT1 super elongation complex subunit)
- RPS16 (ribosomal protein S16)
- SRRM2 (serine/arginine repetitive matrix 2)
- MYH13 (myosin heavy chain 13)
- PTCD3 (pentatricopeptide repeat domain 3)
- SEMG2 (semenogelin 2)
- MYH4 (myosin heavy chain 4)
- MRPS15 (mitochondrial ribosomal protein S15)
- RRP12 (ribosomal RNA processing 12 homolog)
- FXR2 (FMR1 autosomal homolog 2)
- HSPA8 (heat shock protein family A (Hsp70) member 8)
- GNL3 (G protein nucleolar 3)
- NEFH (neurofilament heavy chain)
- MYH7 (myosin heavy chain 7)
- GTF3C5 (general transcription factor IIIC subunit 5)
- RBM10 (RNA binding motif protein 10)
- ESR2 (estrogen receptor 2)
- H2BC12L (H2B clustered histone 12 like)
- RBM28 (RNA binding motif protein 28)
- CNTRL (centriolin)
- SHROOM3 (shroom family member 3)
- CGN (cingulin)
- MED4 (mediator complex subunit 4)
- PKP3 (plakophilin 3)
- RPS3 (ribosomal protein S3)
- MIDEAS (mitotic deacetylase associated SANT domain protein)
- SURF6 (surfeit 6)
- MYLK2 (myosin light chain kinase 2)
- RPS27L (ribosomal protein S27 like)
- PSMD12 (proteasome 26S subunit, non-ATPase 12)
- CPT1A (carnitine palmitoyltransferase 1A)
- RPS26 (ribosomal protein S26)
- ZC3HAV1 (zinc finger CCCH-type containing, antiviral 1)
- EIF2A (eukaryotic translation initiation factor 2A)
- RPL10A (ribosomal protein L10a)
- HNRNPH2 (heterogeneous nuclear ribonucleoprotein H2)
- RPL36AL (ribosomal protein L36a like)
- RPS18 (ribosomal protein S18)
- MYL6 (myosin light chain 6)
- MRPS22 (mitochondrial ribosomal protein S22)
- MYBBP1A (MYB binding protein 1a)
- NKRF (NFKB repressing factor)
- GCC2 (GRIP and coiled-coil domain containing 2)
- NAT10 (N-acetyltransferase 10)
- RPL23 (ribosomal protein L23)
- SENP3 (SUMO specific peptidase 3)
- MED17 (mediator complex subunit 17)
- EGFR (epidermal growth factor receptor)
- SRC (SRC proto-oncogene, non-receptor tyrosine kinase)
- RIMS2 (regulating synaptic membrane exocytosis 2)
- RET (ret proto-oncogene)
- SPOUT1 (SPOUT domain containing methyltransferase 1)
- POM121 (POM121 transmembrane nucleoporin)
- ZNF512B (zinc finger protein 512B)
- BAIAP2L1 (BAR/IMD domain containing adaptor protein 2 like 1)
- GTF3C3 (general transcription factor IIIC subunit 3)
- NOP56 (NOP56 ribonucleoprotein)
- PURA (purine rich element binding protein A)
- LAMB1 (laminin subunit beta 1)
- PELP1 (proline, glutamate and leucine rich protein 1)
- EFTUD2 (elongation factor Tu GTP binding domain containing 2)
- FMR1 (fragile X messenger ribonucleoprotein 1)
- RPL17 (ribosomal protein L17)
- NEBL (nebulette)
- H4C6 (H4 clustered histone 6)
- SMARCA5 (SNF2 related chromatin remodeling ATPase 5)
- COIL (coilin)
- NOLC1 (nucleolar and coiled-body phosphoprotein 1)
- PPRC1 (PPARG related coactivator 1)
- ACSM2B (acyl-CoA synthetase medium chain family member 2B)
- SMN2 (survival of motor neuron 2, centromeric)
- RPS17 (ribosomal protein S17)
- UBR3 (ubiquitin protein ligase E3 component n-recognin 3)
- ZNF638 (zinc finger protein 638)
- WDR18 (WD repeat domain 18)
- ZC3H18 (zinc finger CCCH-type containing 18)
- MYO1C (myosin IC)
- RPL7A (ribosomal protein L7a)
- CWC15 (CWC15 spliceosome associated protein)
- ZFR (zinc finger RNA binding protein)
- GTF3C2 (general transcription factor IIIC subunit 2)
- RPLP0 (ribosomal protein lateral stalk subunit P0)
- HSPA1B (heat shock protein family A (Hsp70) member 1B)
- RPS4X (ribosomal protein S4 X-linked)
- AKAP8 (A-kinase anchoring protein 8)
- NRIP1 (nuclear receptor interacting protein 1)
- LAS1L (LAS1 like ribosome biogenesis factor)
- ACTB (actin beta)
- BCLAF1 (BCL2 associated transcription factor 1)
- PIP (prolactin induced protein)
- NCOA3 (nuclear receptor coactivator 3)
- SPTBN2 (spectrin beta, non-erythrocytic 2)
- RFC4 (replication factor C subunit 4)
- PURB (purine rich element binding protein B)
- RFC2 (replication factor C subunit 2)
- ZSWIM9 (zinc finger SWIM-type containing 9)
- TTC21B (tetratricopeptide repeat domain 21B)
- LACTB (lactamase beta)
- RRP1B (ribosomal RNA processing 1B)
- LRRC59 (leucine rich repeat containing 59)
- BAZ1A (bromodomain adjacent to zinc finger domain 1A)
- RPS13 (ribosomal protein S13)
- DBN1 (drebrin 1)
- FTSJ3 (FtsJ RNA 2'-O-methyltransferase 3)
- RPL18A (ribosomal protein L18a)
- EXOSC4 (exosome component 4)
- RPL29 (ribosomal protein L29)
- RFC1 (replication factor C subunit 1)
- MYH7B (myosin heavy chain 7B)
- HNRNPCL1 (heterogeneous nuclear ribonucleoprotein C like 1)
- STK31 (serine/threonine kinase 31)
- PTPN23 (protein tyrosine phosphatase non-receptor type 23)
- POLR1E (RNA polymerase I subunit E)
- UBN1 (ubinuclein 1)
- MKI67 (marker of proliferation Ki-67)
- GSN (gelsolin)
- RPS11 (ribosomal protein S11)
- ERBB2 (erb-b2 receptor tyrosine kinase 2)
- MED1 (mediator complex subunit 1)
- GTF3C4 (general transcription factor IIIC subunit 4)
- WNK4 (WNK lysine deficient protein kinase 4)
- RRP1 (ribosomal RNA processing 1)
- ZFP91 (ZFP91 zinc finger protein, atypical E3 ubiquitin ligase)
- STAU1 (staufen double-stranded RNA binding protein 1)
